congenital stationary night blindness 1H
Rattus norvegicus, Rat Genome Database disease ontology annotations

A congenital stationary night blindness characterized by autosomal recessive inheritance that has material basis in homozygous or compound heterozygous mutation in the GNB3 gene on chromosome 12p13.

Identifier: DOID:0110866
Synonyms: congenital stationary night blindness type 1H; CSNB1H
Parent terms: is a congenital stationary night blindness; is a autosomal recessive disease
Evidence codes: ISO sequence orthology

Genes annotated directly (1):
- Gnb3 (G protein subunit beta 3): ISO from ClinVar PMID:28492532 | susceptibility, ISO from OMIM
